# TFAP2D (transcription factor AP-2 delta)

Organism: Homo sapiens
Source: ChEA3 tissue library, heart
Content: genes co-expressed with the factor in samples of this tissue

Co-expressed genes (300):
IL36B, GKN2, RP11-114H23.3, TRAV39, MGARP, CPA4, AC112198.1, CEACAMP9, TRBV12-4, PSG8, KRTAP2-2, RP11-208G20.2, TMPRSS7, DAW1, KRTAP2-3, FST, MTATP6P16, IL22RA2, KCTD4, RP11-453D16.2, RP11-529A4.4, LIPH, TMEM171, ARSB, AC009238.8,
KCTD8, GALNT5, CDCP1, KRT33B, RGS4, BST1, DOK1, GUCY2F, RP11-578F21.9, MEGF6, P4HA3, RECK, GDF6, AC009237.16, TIMM8AP1, CD44, PSG5, PDZPH1P, CEACAMP10, RP11-361F15.5, NLRP1, LRRC15, MYH13, CPA6, TSPAN8,
SERPINE2, NIPAL3, SIGLEC18P, ANXA5, GPR150, KISS1, STAT1, PTCRA, RP11-1180F24.1, RP1-186E20.1, FAM194C, LOXL3, NFASC, ALKAL1, PSMD4P1, PADI1, RP11-163O19.8, ADAMTS14, ZPLD1, KRTAP2-1, RSPH1, AC009237.17, AC009238.7, CEACAMP7, SUPT20HL1,
DUX4L51, XG, CALR4P, CEACAMP11, RPL23AP93, MRPL9P1, CCL26, CABCOCO1, PTGES3P4, WNK4, RP11-440D17.6, RP1-97D16.1, PRSS23, NANOGP7, KCNU1, SERPINA9, SPOCK1, CNGA3, CTAGE1, SLAMF7, TGM4, CACNG8, FNDC7, KRT38, ITGA2,
ECM1, SH3BGRL3, PGAM1P7, DPP4, NPY4R, DRP2, CYP24A1, GAPDHP45, RP11-340I6.5, AK4P1, CDH6, GIP, EVA1A, ATP8B1, LOX, SLC22A14, OXTR, RPL29P19, FANK1, KB-1572G7.5, PPP4R4, SHC3, RND3, SFRP4, LIMA1,
CCIN, MMP14, RP11-115L11.1, CPA5, KRTAP5-9, LDHAP4, PLOD2, RPS15AP36, TNFRSF10D, MOV10L1, SLC22A23, PLPPR2, GLIPR1, RP11-154P18.2, RP11-331H2.4, ASPDH, ITGA3, TMEM158, SPRED3, RP11-100G15.7, ITGBL1, GBA1, DUSP5P1, SMYD3, PRKCA,
C6orf58, UCHL1, AL590763.16, AC093162.5, DEPDC7, RXFP1, PAPSS2, EDA2R, FAP, CDRT15P10, MEX3B, CCN2, CGREF1, MLC1, MYO1D, ZNF285BP, CD200R1L, FAM3C2P, SEMA4F, RP11-434D2.10, FO538757.2, EPDR1, ZNF474, CTD-2616J11.11, SMKR1,
SRGN, KRT7, CTC-428G20.1, RP11-460B17.1, QSOX1, RP11-1060J15.5, RAB36, SERPINE1, RP11-49C9.2, QPCTL, IFNWP2, RALA, MFSD2A, CH507-42P11.2, SH2D5, KRT79, HMGN1P18, SLAMF9, TSSK5P, LRP10, NPY4R2, GSDME, GPRC5A, CNIH3, CAMK2N2,
ITGB5, ATP10D, MSMB, FOXD4, IGSF23, LRP12, SCDP1, MYEOV, ANKRD26P1, LL0XNC01-116E7.5, LOXL4, PLXNB3, FIBCD1, RP11-295K3.1, LOXL2, ADAM9, CAP1, MFAP5, FMN2, RP11-686D22.3, CTAGE8, ALG1L13P, SLC66A1LP, TMC3, RP11-404K5.1,
IFNWP19, PTBP1P, AP1S1, KHSRPP1, LTBP2, BPGM, CDKN2A, RP11-585F1.6, ABCA4, CCDC80, CH507-236L23.2, CH507-338C24.2, TPBG, RP11-686D22.7, VAX2, IMPDH1P4, CTAGE15, FGF5, TREML4, RP11-574K11.27, PLXNA3, SHISAL1, ALG1L6P, STARD5, CACNA2D1,
PRPS1, RP11-157J24.1, RPL7AP28, RP13-254B10.1, THY1, AC098614.2, ACTBL2, COL8A1, NTSR1, ANXA2, TRAM2, ROS1, NIBAN2, MTX1LP, S100A16, IBSP, RP11-339B21.8, TOR1B, HSF2BP, RP11-216L13.21, ADAM12, EDIL3, PSG1, CBLN3, RP11-298A10.2,
FOXD4L1, IFITM10, HTR2A, COL1A2, PMCH, KDELR3, NXNP1, CATSPERD, CEMIP, CSMD2, ITGB1, SPARC, GCKR, PCDH10, EXT1, CERCAM, THBS1, ASAP2, RP11-395C3.1, TXNDC5, RGS7, CCDC190, COL4A2, ELOVL1, RP11-48O20.5
